OXTR (Homo sapiens): relations recorded in curated interaction databases

OXTR interacts with ALAS1 (IntAct/BioGRID) [PMID 28298427]; ARRB2 (HPRD) [PMID 11279203]; ASH1L (IntAct/BioGRID) [PMID 28298427]; AVP (HPRD) [PMID 7921229]; CD81 (IntAct/BioGRID) [PMID 28298427]; CYFIP2 (IntAct/BioGRID) [PMID 28298427]; DRD2 (IntAct) [PMID 22824810]; EMC10 (IntAct/BioGRID) [PMID 28298427]; FSCN1 (IntAct/BioGRID) [PMID 28298427]; GHSR (IntAct) [PMID 30582955]; GPRASP1 (HPRD) [PMID 15452121]; HTR2A (IntAct) [PMID 31038917]; LCNL1 (IntAct/BioGRID) [PMID 28298427]; MVB12A (IntAct/BioGRID) [PMID 28298427]; OXT (HPRD) [PMID 10698266]; PSMA7 (IntAct/BioGRID) [PMID 28298427]; SIRT2 (IntAct/BioGRID) [PMID 28298427]; THOC5 (IntAct/BioGRID) [PMID 28298427]; TMEM161A (IntAct/BioGRID) [PMID 28298427]; TSPAN7 (IntAct/BioGRID) [PMID 28298427]; YIPF3 (IntAct/BioGRID) [PMID 28298427].